Gene list: PMC6470667 F1
Species: Homo sapiens
Database: Enrichr library PFOCR Pathways 2023
Study: PMC6470667
Set type: genes read from a pathway figure of a published paper
Resource: https://pfocr.wikipathways.org/

Genes (10):
- IL1R1 (interleukin 1 receptor type 1)
- IL1RAPL1 (interleukin 1 receptor accessory protein like 1)
- IL36A (interleukin 36 alpha)
- IL36B (interleukin 36 beta)
- IL37 (interleukin 37)
- IRAK1 (interleukin 1 receptor associated kinase 1)
- IRAK4 (interleukin 1 receptor associated kinase 4)
- MYD88 (MYD88 innate immune signal transduction adaptor)
- SMAD3 (SMAD family member 3)
- TRAF6 (TNF receptor associated factor 6)
